# Gluconate utilization

Organism: Homo sapiens
Source: Human Protein Atlas

Genes (1):
- PGD (phosphogluconate dehydrogenase)
